FOXQ1 (forkhead box Q1)
Homo sapiens, RegNetwork

Targets (6):
- CDH1 (cadherin 1)
- BCL11A (BCL11 transcription factor A)
- WNT3A (Wnt family member 3A)
- TWIST1 (twist family bHLH transcription factor 1)
- VEGFA (vascular endothelial growth factor A)
- RSPO2 (R-spondin 2)
